encephalopathy, acute, infection-induced (herpes-specific), susceptibility to, 10
Homo sapiens, GenCC gene-disease validity submissions

Identifier: MONDO:0030313

Genes (1):
- SNORA31 (small nucleolar RNA, H/ACA box 31): strong (autosomal dominant, PanelApp Australia) PMID:31806906; limited (autosomal dominant, ClinGen) PMID:31806906
